Started insulin within one year diagnosis of diabetes 2986
Homo sapiens, Enrichr library UK Biobank GWAS v1

Set type: genes mapped to variants associated with a trait
Resource: https://www.ukbiobank.ac.uk/tag/gwas/

Genes (12):
- H2BC15 (H2B clustered histone 15)
- HLA-DQB1 (major histocompatibility complex, class II, DQ beta 1)
- IER3 (immediate early response 3)
- INS (insulin)
- MAS1L (MAS1 proto-oncogene like, G protein-coupled receptor)
- MBL2 (mannose binding lectin 2)
- MICA (MHC class I polypeptide-related sequence A)
- TCF7L2 (transcription factor 7 like 2)
- TNXB (tenascin XB)
- TRIM26 (tripartite motif containing 26)
- TRIM27 (tripartite motif containing 27)
- ZBTB9 (zinc finger and BTB domain containing 9)
